Transcription factor: DZIP1 (DAZ interacting zinc finger protein 1)
Species: Homo sapiens
Database: ChEA3 tissue library, liver
Content: genes co-expressed with the factor in samples of this tissue

Co-expressed genes (300):
PARVA, POPDC1, DDR2, EDIL3, ADAMTS12, PCDHGB7, DNAJC18, KIRREL1, CLIC4, TMEM237, ALDH1L2, COL5A2, GPR176, SEPTIN2, FZD6, C11orf87, PXDN, SMAD3, TWSG1, RAB23, COL4A2, ARMCX2, CLIP3, AFAP1, TPM2,
EPHB2, LTBP2, SIX1, LPAR1, SACS, DYNC2H1, FRMD6, PCDHGA11, PIANP, MAP1B, SYT11, SGCB, SOCS5, PALLD, CDH13, CNTNAP1, TSHZ3, PCDHGA12, SV2A, FSTL1, LAMC1, CHN1, ARMC9, RAI14, KCNK2,
NAV1, HRH1, PCDH18, COL6A1, EFEMP2, SEPTIN11, TRPC1, CTHRC1, CALU, COL4A1, PAPPA, CORO2B, MXRA7, GLI2, VIM, TPM4, MAP1A, MICAL2, NALF1, GPR161, EPHA4, LOXL2, SERPINH1, MAP4, TRAM2,
WLS, FZD7, C14orf132, F2R, TWIST2, CHRM2, NRK, NUDT11, CPT1C, FAM131B, NES, ITGA2, UCHL1, SVEP1, COL8A1, LTBP1, FOXD1, PEA15, LAYN, TCEAL7, VEGFC, GJC1, RGMB, COL1A1, LOXL1,
SCARF2, TAGLN, NID2, PAMR1, ITGB1, NCS1, JCAD, FKBP14, GPX8, ADAM9, CACNG7, GLT8D2, CEP170, TUBA1A, TMEM35A, TP53BP1, RGS20, DNAAF9, PFN2, KITLG, LUZP1, RP11-382A20.3, TIMP2, FN1, SPRED1,
PKD2, TBX2, GJA3, TUB, NTM, AXL, CAVIN1, FKBP9, SMIM43, ADGRA2, NLGN4Y, SYNC, HMGA2, DBN1, FHOD1, P3H3, ADAM19, ARHGEF10, FAP, PPM1AP1, CACNA2D1, COL12A1, EMILIN1, PDLIM4, MARCHF4,
SYDE1, SIX4, NXPE3, BNC2, MMP14, TENM4, REEP2, COL6A3, HOXB5, MAMDC2, ABCC1, PYGO1, WDR47, POGLUT3, ANO4, SMURF2, ITGA11, UACA, CAMK1G, ARSJ, APCDD1L, FMN2, NACAD, PRNP, SNTB2,
CKAP4, AC006987.4, FOXL1, TMEM240, POLR3D, GALNT5, TMEM158, PTPN13, DIRAS1, FKBP10, MMP2, CYBRD1, ACTN1, DNAI3, MYH9, NEO1, PCDHGC3, TRHDE, GPSM1, PRDM8, FOXF1, MYL9, ZNF469, RTN4, DKK3,
INA, CAMSAP2, DCTN5, GNG12, SCRN1, SMG6, EPB41L2, ABL1, PNMA8A, MTCL3, ZEB1, SCUBE3, RBMS2, AKT3, MSRB3, ANXA5, LGALS1, MEIS3, BMPR2, CDH11, F2RL2, ATP8B2, DCBLD2, BBS7, NRP2,
GNB4, CCDC136, C8orf48, HDLBP, TNC, CBX1, SHANK1, WNT5B, S1PR3, SHC3, IKBIP, KIAA0408, PAFAH1B1, KCTD10, ADAMTSL1, ARHGEF17, PALM2AKAP2, TMTC1, ANGPTL2, FAM171A2, RBFOX2, UBE2Z, BDKRB2, MRC2, LRRC17,
P3H1, PRSS12, SH3PXD2B, SGIP1, CD44, HYCC1, GREM1, ZFP69B, ULBP1, UBFD1, FMN1, PDE5A, HOXA5, ACTG2, MEX3B, SRPX2, DYNC1I2, GNA12, NSF, ARL10, PRKCA, SMAD9, DSE, USP22, RTL6,
XXYLT1, ZMAT3, FGF5, ADGRB2, CBARP, ARHGAP23, IFNE, ZNF354C, SH3RF3, MYO5A, INSYN2B, SPARC, SLC4A7, BDKRB1, RPL7AP28, NXN, FJX1, SLC7A11, AK5, TMEM200A, ARSB, CSDC2, AP3B1, NRP1, FGF2
